myasthenia gravis
Xenopus laevis, Alliance of Genome Resources disease annotations

An autoimmune disease of the nervous system that has material basis in antibodies to acetylcholine receptors at the neuromuscular junction, has symptom ptosis, has symptom diplopia, has symptom dysphagia, has symptom dysarthria, has symptom muscle weakness and has symptom shortness of breath.

Identifier: DOID:437
Synonyms: generalized myasthenia gravis
Parent terms: is a autoimmune disease of musculoskeletal system; is a autoimmune disease of peripheral nervous system; is a neuromuscular junction disease
Child terms with annotated genes: congenital myasthenic syndrome 6 (2)
Evidence codes: IEA electronic annotation

Associated genes (17):
- ache.L (acetylcholinesterase (Cartwright blood group) L homeolog): implicated via orthology, IEA based on ACHE (Hsa)
- ache.S (acetylcholinesterase (Cartwright blood group) S homeolog): implicated via orthology, IEA based on ACHE (Hsa)
- adrb2.L (adrenoceptor beta 2 L homeolog): implicated via orthology, IEA based on ADRB2 (Hsa)
- adrb2.S (adrenoceptor beta 2 S homeolog): implicated via orthology, IEA based on ADRB2 (Hsa)
- chrm1.L (cholinergic receptor, muscarinic 1 L homeolog): implicated via orthology, IEA based on CHRM1 (Hsa)
- chrm1.S (cholinergic receptor, muscarinic 1 S homeolog): implicated via orthology, IEA based on CHRM1 (Hsa)
- chrna1.2.L (cholinergic receptor, nicotinic, alpha 1 (muscle), gene 2 L homeolog): implicated via orthology, IEA based on CHRNA1 (Hsa)
- chrna1.L (cholinergic receptor, nicotinic alpha 1 L homeolog): implicated via orthology, IEA based on CHRNA1 (Hsa)
- cxcl10.L (C-X-C motif chemokine ligand 10 L homeolog): marker via orthology, IEA based on CXCL10 (Hsa)
- cxcl10.S (C-X-C motif chemokine ligand 10 S homeolog): marker via orthology, IEA based on CXCL10 (Hsa)
- cxcr3.L (C-X-C motif chemokine receptor 3 L homeolog): marker via orthology, IEA based on CXCR3 (Hsa)
- cxcr3.S (C-X-C motif chemokine receptor 3 S homeolog): marker via orthology, IEA based on CXCR3 (Hsa)
- esr2.L (estrogen receptor 2 L homeolog): marker via orthology, IEA based on ESR2 (Hsa)
- fas.S (Fas cell surface death receptor S homeolog): marker via orthology, IEA based on FAS (Hsa)
- musk.L (muscle associated receptor tyrosine kinase L homeolog): marker via orthology, IEA based on MUSK (Hsa)
- musk.S (muscle associated receptor tyrosine kinase S homeolog): marker via orthology, IEA based on MUSK (Hsa)
- ptpn22.L (protein tyrosine phosphatase non-receptor type 22 L homeolog): implicated via orthology, IEA based on PTPN22 (Hsa)

Further genes annotated to more specific terms (2):
- chat.L (choline O-acetyltransferase L homeolog)
- chat.S (choline O-acetyltransferase S homeolog)
